microRNA set: positive regulation of protein localization to actin cortical patch (GO:1904372)
Species: Mus musculus
Database: miEAA, GO Annotations indirect mature

microRNAs (2):
mmu-miR-26a-5p, mmu-miR-7b-5p
